Positive regulators of imd signaling pathway (IMD-P)
Drosophila melanogaster, FlyBase signaling pathways

Identifier: FBgg0001197
Parent terms: subgroup of Imd signaling pathway (IMD)

Members (19):
- akirin (akirin)
- CG4968 (uncharacterized protein)
- CG8046 (uncharacterized protein)
- Charon (charon)
- dgrn (degringolade)
- eIF3f1 (eukaryotic translation initiation factor 3 subunit f1)
- lola (longitudinals lacking)
- LUBEL (Linear Ubiquitin E3 ligase)
- NSD (Nuclear receptor binding SET domain protein)
- Parp1 (Poly-(ADP-ribose) polymerase 1)
- PGRP-LA (Peptidoglycan recognition protein LA)
- PGRP-SD (Peptidoglycan recognition protein SD)
- Rassf (Ras association family member)
- sick (sickie)
- Traf6 (TNF-receptor-associated factor 6)
- Uba3 (Ubiquitin-like activating enzyme 3)
- Ubc4 (Ubiquitin conjugating enzyme 4)
- UbcE2M (NEDD8-conjugating enzyme UbcE2M)
- velo (veloren)
